GO term: inner kinetochore
Species: Aspergillus nidulans FGSC A4
Database: Gene Ontology annotations
Description: The region of a kinetochore closest to centromeric DNA which contains many CENP proteins organized in various subcomplexes including CENP-C, CENP-LN, CENP-HIKM, CENP-OPQUR and CENP-TWSX, but excluding the CENP-A containing heterochromatin.
Identifier: GO:0000939
Synonyms: condensed chromosome inner kinetochore; condensed nuclear chromosome inner kinetochore; inner kinetochore of condensed chromosome; inner kinetochore of condensed nuclear chromosome
Parent terms: is a protein-containing complex; part of kinetochore
Child terms with annotated genes: Mis6-Sim4 complex (3)
Aspect: cellular component
Evidence codes: IBA biological aspect of ancestor; IEA electronic annotation

Genes annotated directly (2):
- ANIA_06600 (Mis6 domain protein): part of, IBA
- ANIA_05815 (aurora family serine/threonine-protein kinase): part of, IEA

Further genes annotated to more specific terms (3):
ANIA_01011 ANIA_01977 ANIA_04835
